GO term: ER lumen protein retrieval receptor activity
Species: Aspergillus nidulans FGSC A4
Database: Gene Ontology annotations
Description: Binding to an endoplasmic reticulum (ER) retention sequence, a short stretch of amino acids found in a protein that acts as a signal to retain the protein within the ER.
Identifier: GO:0046923
Synonyms: endoplasmic reticulum retention sequence binding
Parent terms: is a signal sequence receptor activity
Aspect: molecular function
Evidence codes: IBA biological aspect of ancestor; IEA electronic annotation

Genes annotated directly (2):
- ANIA_04528 (ER lumen protein-retaining receptor): enables, IBA; IEA
- ANIA_11226 (uncharacterized protein): enables, IBA; IEA
